# Tmx1

Organism: Mus musculus
Source: miEAA, NPInter mature

microRNAs (3):
- mmu-miR-3470a
- mmu-miR-380-3p
- mmu-miR-450a-5p
